Golgi to plasma membrane transport (GO:0006893)
Caenorhabditis elegans, WormEnrichr library Coexpression Predicted GO Biological Process 2018

Set type: genes predicted for the term from their co-expression with genes already linked to it

Genes (57):
- alg-2 (Protein argonaute-1)
- ani-1 (Anillin-like protein 1)
- aph-1 (Gamma-secretase subunit aph-1)
- bir-1 (Chromosomal passenger complex protein bir-1)
- bub-3 (Mitotic checkpoint protein bub-3)
- cam-1 (Tyrosine-protein kinase receptor cam-1)
- capg-2 (CAP-G condensin subunit)
- cdk-1 (Cyclin-dependent kinase 1)
- cdk-4 (Cyclin-dependent kinase 4 homolog)
- cdl-1 (Histone RNA hairpin-binding protein)
- ced-4 (Cell death protein 4)
- ced-9 (Apoptosis regulator ced-9)
- cic-1 (Cyclin-C)
- coh-1 (Rad21/Rec8-like protein C-terminal eukaryotic domain-containing protein;Rad21_Rec8 domain-containing protein)
- ddl-1 (WASH complex subunit homolog 3)
- dscc-1 (Sister chromatid cohesion protein DCC1)
- dsh-2 (DiSHevelled related)
- efl-1 (E2F/DP family winged-helix DNA-binding domain-containing protein)
- gfl-1 (YEATS domain-containing protein)
- hda-3 (Histone deacetylase)
- hel-1 (Spliceosome RNA helicase DDX39B homolog)
- hlh-2 (Helix-loop-helix protein hlh-2)
- hmg-1.2 (High mobility group protein 1.2)
- hst-6 (Heparan-sulfate 6-O-sulfotransferase)
- jmjd-2 (Lysine-specific demethylase 4)
- lag-1 (Suppressor of hairless protein homolog)
- let-49 (Mediator of RNA polymerase II transcription subunit 7)
- lin-35 (Retinoblastoma-like protein homolog lin-35)
- lin-53 (putative histone-binding protein lin-53)
- mcm-7 (DNA replication licensing factor MCM7)
- mdt-20 (Mediator of RNA polymerase II transcription subunit 20)
- mis-12 (uncharacterized protein)
- mrg-1 (Mortality factor related protein 1)
- mvb-12 (Multivesicular body subunit 12A)
- mys-1 (Histone acetyltransferase Tip60 homolog)
- mys-2 (Histone acetyltransferase)
- panl-3 (PAN2-PAN3 deadenylation complex subunit PAN3)
- pap-1 (Poly(A) polymerase)
- patr-1 (Protein PAT1 homolog 1)
- pbrm-1 (Bromo domain-containing protein;HMG box domain-containing protein)
- pcn-1 (Proliferating cell nuclear antigen)
- peli-1 (Protein pellino)
- pen-2 (Gamma-secretase subunit pen-2)
- pig-1 (Maternal embryonic leucine zipper kinase)
- plk-1 (Serine/threonine-protein kinase plk-1)
- pole-4 (Transcription factor CBF/NF-Y/archaeal histone domain-containing protein)
- rbbp-5 (Retinoblastoma-binding protein homolog 5)
- sam-4 (BLOC-1-related complex subunit 5)
- ssup-72 (RNA polymerase II subunit A C-terminal domain phosphatase ssup-72)
- sut-6 (FHA domain-containing protein)
- swsn-2.2 (SWI/SNF chromatin-remodeling accessory subunit 2)
- tag-72 (mRNA cap guanine-N(7) methyltransferase)
- tba-1 (Tubulin alpha chain)
- tbp-1 (TATA-box-binding protein)
- thk-1 (Thymidine kinase)
- wdr-5.1 (WD repeat-containing protein wdr-5.1)
- zen-4 (Kinesin-like protein)
